pachyonychia congenita
Homo sapiens, DISEASES (Jensen lab), knowledge channel; confidence from 1 to 5

A syndrome that is characterized by hypertrophic nails and hyperkeratosis of the hands and feet and has material basis in gene mutations that result in changes in keratin.

Identifier: DOID:0050449
Synonyms: congenital pachyonychia; congenital pachyonychias; pachyonychia congenita syndrome; PC-K6A
Parent terms: is a autosomal dominant disease; is a ectodermal dysplasia; is a nail disease
Child terms with annotated genes: steatocystoma multiplex (1)

Genes annotated directly: confidence 5, MedlinePlus (5):
KRT16, KRT17, KRT6A, KRT6B, KRT6C
